MP_DECREASED_COMMON_MYELOID_PROGENITOR_CELL_NUMBER
Mus musculus, MSigDB 2026.2.Mm, Mammalian Phenotype Ontology

reduced number of progenitor cells committed to myeloid lineage, including the megakaryocyte and erythroid lineages

Exact source: MP:0008813

Members (45):
- Adar (adenosine deaminase, RNA-specific)
- Ank1 (ankyrin 1, erythroid)
- Arid3a (AT-rich interaction domain 3A)
- Atf4 (activating transcription factor 4)
- Brca2 (breast cancer 2, early onset)
- Bub1b (BUB1B, mitotic checkpoint serine/threonine kinase)
- Ccr2 (C-C motif chemokine receptor 2)
- Cebpa (CCAAT/enhancer binding protein alpha)
- Crbn (cereblon)
- Crebbp (CREB binding protein)
- Cxcl12 (C-X-C motif chemokine ligand 12)
- Ddrgk1 (DDRGK domain containing 1)
- Dhfr (dihydrofolate reductase)
- Dkc1 (dyskeratosis congenita 1, dyskerin)
- Ercc1 (excision repair cross-complementing rodent repair deficiency, complementation group 1)
- Fancc (Fanconi anemia, complementation group C)
- Gata2 (GATA binding protein 2)
- Hip1 (huntingtin interacting protein 1)
- Ifnb1 (interferon beta 1, fibroblast)
- Ifng (interferon gamma)
- Il6st (interleukin 6 signal transducer)
- Jak2 (Janus kinase 2)
- Kat6a (K(lysine) acetyltransferase 6A)
- Kmt2a (lysine (K)-specific methyltransferase 2A)
- Kmt2e (lysine (K)-specific methyltransferase 2E)
- Lif (leukemia inhibitory factor)
- Ly6a (lymphocyte antigen 6 family member A)
- Meis1 (Meis homeobox 1)
- Mpl (Mpl proto-oncogene, thrombopoietin receptor)
- Msi2 (musashi RNA-binding protein 2)
- Myb (Myb proto-oncogene, transcription factor)
- Myc (Myc proto-oncogene, bHLH transcription factor)
- Pbx1 (pre B cell leukemia homeobox 1)
- Pclaf (PCNA clamp associated factor)
- Pdia6 (protein disulfide isomerase associated 6)
- Rapgef2 (Rap guanine nucleotide exchange factor (GEF) 2)
- Rassf2 (Ras association (RalGDS/AF-6) domain family member 2)
- Rps27l (ribosomal protein S27-like)
- Slc20a1 (solute carrier family 20, member 1)
- Slx4 (SLX4 structure-specific endonuclease subunit)
- Sod1 (superoxide dismutase 1, soluble)
- Spi1 (Spi-1 proto-oncogene)
- Tal1 (T cell acute lymphocytic leukemia 1)
- Tle4 (transducin-like enhancer of split 4)
- Trp53 (transformation related protein 53)
